# solute:inorganic anion antiporter activity

Organism: Caenorhabditis elegans
Source: Gene Ontology annotations
Aspect: molecular function
Evidence codes: IDA direct assay; IEA electronic annotation

Enables the transfer of a solute or solutes from one side of a membrane to the other according to the reaction: inorganic anion(out) + solute(in) = inorganic anion (in) + solute(out).

Genes annotated directly (3):
- abts-1 (Anion exchange protein): enables, IDA PMID:15814591; IEA
- abts-2 (Bicarbonate transporter-like transmembrane domain-containing protein): enables, IEA
- abts-3 (Bicarbonate transporter-like transmembrane domain-containing protein): enables, IEA

Further genes annotated to more specific terms (2):
- C42C1.19 (MFS domain-containing protein;Major facilitator superfamily (MFS) profile domain-containing protein)
- F47B8.10 (Major facilitator superfamily (MFS) profile domain-containing protein)

Identifier: GO:0005452
Synonyms: inorganic anion exchanger activity
Parent terms: is a antiporter activity
Child terms with annotated genes: organophosphate:phosphate antiporter activity (2)
